Organism: Homo sapiens
Source: CellMarker 2.0
Tissue: Skin
Condition: Squamous Cell Carcinoma

Marker genes (4):
- KRT1 (keratin 1): experiment (PMID 32579974)
- KRT10 (keratin 10): experiment (PMID 32579974)
- KRT14 (keratin 14): experiment (PMID 32579974)
- KRT5 (keratin 5): experiment (PMID 32579974)

Cell type: Epithelial cell, Skin, Squamous Cell Carcinoma
Cell Ontology: CL:0000066
Papers: Multimodal Analysis of Composition and Spatial Architecture in Human Squamous Cell Carcinoma. Cell 2020 (PMID 32579974)
